Organism: Homo sapiens
Source: PTMsigDB
Category: pathway sites curated at the Broad Institute

Proteins with sites that go up (117):
- LIMA1 (LIM domain and actin binding 1): S604 up; PMID 24719451
- AHCTF1 (AT-hook containing transcription factor 1): S1232 up; PMID 24719451
- AKAP13 (A-kinase anchoring protein 13): S2561 up; PMID 24719451
- RETREG3 (reticulophagy regulator family member 3): S26 up; PMID 24719451
- CTTN (cortactin): S432 up; PMID 24719451
- NEK9 (NIMA related kinase 9): S332 up; PMID 24719451
- HNRNPA2B1 (heterogeneous nuclear ribonucleoprotein A2/B1): S212 up; PMID 24719451
- BPTF (bromodomain PHD finger transcription factor): S1310 up; PMID 24719451
- ARFIP1 (ARF interacting protein 1): S132 up; PMID 24719451
- SHC1 (SHC adaptor protein 1): Y427 up; PMID 24719451
- LARP4B (La ribonucleoprotein 4B): S568 up; PMID 24719451
- UBR4 (ubiquitin protein ligase E3 component n-recognin 4): S1760 up; S362 up; PMID 24719451
- CNOT12 (CCR4-NOT transcription complex subunit 12): S1029 up
- HMGN1 (high mobility group nucleosome binding domain 1): S7 up; PMID 24719451
- CBX8 (chromobox 8): S256 up; PMID 24719451
- MATR3 (matrin 3): S188 up; PMID 24719451
- GTF2I (general transcription factor IIi): S722 up; S103 up; PMID 24719451
- TGFB1I1 (transforming growth factor beta 1 induced transcript 1): S164 up; PMID 24719451
- HDLBP (high density lipoprotein binding protein): S645 up; PMID 24719451
- ZC3H11A (zinc finger CCCH-type containing 11A): S290 up; PMID 24719451
- SYNPO2 (synaptopodin 2): S1091 up; PMID 24719451
- NEK7 (NIMA related kinase 7): S187 up; PMID 24719451
- HNRNPM (heterogeneous nuclear ribonucleoprotein M): S637 up; PMID 24719451
- TMX1 (thioredoxin related transmembrane protein 1): S270 up; PMID 24719451
- ZNF280C (zinc finger protein 280C): S80 up; PMID 24719451
- TRIM28 (tripartite motif containing 28): S489 up; S473 up; PMID 24719451
- NUP214 (nucleoporin 214): S1023 up; PMID 24719451
- CBL (Cbl proto-oncogene): S619 up; PMID 24719451
- AHDC1 (AT-hook DNA binding motif containing 1): S1187 up; PMID 24719451
- SH2D4A (SH2 domain containing 4A): S315 up; PMID 24719451
- BRPF1 (bromodomain and PHD finger containing 1): T890 up; PMID 24719451
- RPRD2 (regulation of nuclear pre-mRNA domain containing 2): S1099 up; PMID 24719451
- PSMD11 (proteasome 26S subunit, non-ATPase 11): S14 up; PMID 24719451
- ARFGEF2 (ARF guanine nucleotide exchange factor 2): S1024 up; PMID 24719451
- PRKD2 (protein kinase D2): S214 up; PMID 24719451
- PDXDC1 (pyridoxal dependent decarboxylase domain containing 1): S710 up; PMID 24719451
- AP3D1 (adaptor related protein complex 3 subunit delta 1): S658 up; PMID 24719451
- PRKCD (protein kinase C delta): S304 up; PMID 24719451
- ZNF638 (zinc finger protein 638): S383 up; PMID 24719451
- NCKAP5L (NCK associated protein 5 like): S767 up; PMID 24719451
- SPTBN1 (spectrin beta, non-erythrocytic 1): S14 up; PMID 24719451
- FUNDC2 (FUN14 domain containing 2): S151 up; PMID 24719451
- TXLNG (taxilin gamma): S105 up; PMID 24719451
- PRKD1 (protein kinase D1): S738 up; PMID 24719451
- RANBP2 (RAN binding protein 2): S1509 up; PMID 24719451
- HNRNPC (heterogeneous nuclear ribonucleoprotein C): S115 up; PMID 24719451
- SHROOM1 (shroom family member 1): S302 up; PMID 24719451
- DIDO1 (death inducer-obliterator 1): S1456 up; PMID 24719451
- UBE2J1 (ubiquitin conjugating enzyme E2 J1): S184 up; PMID 24719451
- GLYR1 (glyoxylate reductase 1 homolog): S130 up; PMID 24719451
- DOCK7 (dedicator of cytokinesis 7): S452 up; PMID 24719451
- NFRKB (nuclear factor related to kappaB binding protein): S298 up; PMID 24719451
- TBC1D4 (TBC1 domain family member 4): S566 up; PMID 24719451
- PI4K2A (phosphatidylinositol 4-kinase type 2 alpha): S462 up; PMID 24719451
- PTDSS1 (phosphatidylserine synthase 1): S11 up; PMID 24719451
- RBM7 (RNA binding motif protein 7): S204 up; S136 up; PMID 24719451
- MAPK14 (mitogen-activated protein kinase 14): Y182 up; PMID 24719451
- NUP153 (nucleoporin 153): S516 up; PMID 24719451
- TNS3 (tensin 3): S1154 up; PMID 24719451
- HSPB1 (heat shock protein family B (small) member 1): S15 up; S82 up; PMID 24719451
- TRAF2 (TNF receptor associated factor 2): S11 up; PMID 24719451
- CDC42EP4 (CDC42 effector protein 4): S174 up; PMID 24719451
- TRRAP (transformation/transcription domain associated protein): S2051 up; PMID 24719451
- EPB41L2 (erythrocyte membrane protein band 4.1 like 2): S598 up; PMID 24719451
- CIC (capicua transcriptional repressor): S1389 up; S739 up; PMID 24719451
- KDM3B (lysine demethylase 3B): S798 up; PMID 24719451
- CREB1 (cAMP responsive element binding protein 1): S128 up; PMID 24719451
- SSR3 (signal sequence receptor subunit 3): S105 up; PMID 24719451
- DYNC1LI1 (dynein cytoplasmic 1 light intermediate chain 1): S516 up; PMID 24719451
- MTOR (mechanistic target of rapamycin kinase): S1261 up; PMID 24719451
- THRAP3 (thyroid hormone receptor associated protein 3): S248 up; S253 up; PMID 24719451
- MAPK3 (mitogen-activated protein kinase 3): Y204 up; T202 up; PMID 24719451
- NIBAN2 (niban apoptosis regulator 2): S692 up; S696 up; PMID 24719451
- REPS1 (RALBP1 associated Eps domain containing 1): S272 up; S273 up; PMID 24719451
- NCOA2 (nuclear receptor coactivator 2): S771 up; PMID 24719451
- DNAJC9 (DnaJ heat shock protein family (Hsp40) member C9): S109 up; PMID 24719451
- MTDH (metadherin): S298 up; PMID 24719451
- YTHDC2 (YTH N6-methyladenosine RNA binding protein C2): S1201 up; PMID 24719451
- TBC1D5 (TBC1 domain family member 5): S522 up; PMID 24719451
- LASP1 (LIM and SH3 protein 1): S146 up; PMID 24719451
- RPS6KA1 (ribosomal protein S6 kinase A1): T573 up; PMID 24719451
- SLC39A6 (solute carrier family 39 member 6): S478 up; PMID 24719451
- PHIP (PHIP subunit of CUL4-Ring ligase complex): S1315 up; PMID 24719451
- PBRM1 (polybromo 1): S948 up; PMID 24719451
- ANKS1A (ankyrin repeat and sterile alpha motif domain containing 1A): S620 up; PMID 24719451
- TOM1 (target of myb1 membrane trafficking protein): T164 up; PMID 24719451
- NELFE (negative elongation factor complex member E): S51 up; S131 up; S115 up; PMID 24719451
- RPS6KC1 (ribosomal protein S6 kinase C1): S583 up; PMID 24719451
- MTM1 (myotubularin 1): S588 up; S590 up; PMID 24719451
- PARN (poly(A)-specific ribonuclease): S557 up; PMID 24719451
- PAM (peptidylglycine alpha-amidating monooxygenase): S918 up; PMID 24719451
- ARAF (A-Raf proto-oncogene, serine/threonine kinase): T181 up; S186 up; PMID 24719451
- PFKL (phosphofructokinase, liver type): S775 up; PMID 24719451
- EGFR (epidermal growth factor receptor): T693 up; PMID 24719451
- TSC2 (TSC complex subunit 2): S1364 up; S1254 up; PMID 24719451
- BAD (BCL2 associated agonist of cell death): S75 up; PMID 24719451
- MRTFB (myocardin related transcription factor B): S921 up; PMID 24719451
- SMARCA4 (SWI/SNF related BAF chromatin remodeling complex subunit ATPase 4): S1382 up; PMID 24719451
- BOD1L1 (biorientation of chromosomes in cell division 1 like 1): S800 up; S635 up; PMID 24719451
- PRKRA (protein activator of interferon induced protein kinase EIF2AK2): S18 up; PMID 24719451
- DSN1 (DSN1 component of MIS12 kinetochore complex): S109 up; PMID 24719451
- KRT8 (keratin 8): S475-gl up
- TMEM201 (transmembrane protein 201): S454 up; PMID 24719451
- UCK1 (uridine-cytidine kinase 1): S253 up; PMID 24719451
- LAD1 (ladinin 1): S356 up; PMID 24719451
- MEF2D (myocyte enhancer factor 2D): S121 up; PMID 24719451
- ACIN1 (apoptotic chromatin condensation inducer 1): S865 up; S825 up; PMID 24719451
- HAUS6 (HAUS augmin like complex subunit 6): T584 up; PMID 24719451
- HUWE1 (HECT, UBA and WWE domain containing E3 ubiquitin protein ligase 1): S2593 up; S3116 up; PMID 24719451
- MED24 (mediator complex subunit 24): S862 up; PMID 24719451
- HCFC1 (host cell factor C1): S666 up; PMID 24719451
- STMN1 (stathmin 1): S25 up; PMID 24719451
- PNN (pinin, desmosome associated protein): S66 up; PMID 24719451
- FKBP8 (FKBP prolyl isomerase 8): S296 up; PMID 24719451
- PHLDB1 (pleckstrin homology like domain family B member 1): S430 up; PMID 24719451
- GOLGB1 (golgin B1): S3010 up; PMID 24719451
- SUPT6H (SPT6 homolog, histone chaperone and transcription elongation factor): S91 up; PMID 24719451

Proteins with sites that go down (17):
- AFDN (afadin, adherens junction formation factor): S216 down; PMID 24719451
- AHNAK2 (AHNAK nucleoprotein 2): S842 down; PMID 24719451
- CD2AP (CD2 associated protein): S458 down; PMID 24719451
- DBNL (drebrin like): T291 down; PMID 24719451
- EIF4G1 (eukaryotic translation initiation factor 4 gamma 1): S1077 down; PMID 24719451
- GIGYF1 (GRB10 interacting GYF protein 1): S137 down; PMID 24719451
- PACS1 (phosphofurin acidic cluster sorting protein 1): S519 down; PMID 24719451
- PEAK1 (pseudopodium enriched atypical kinase 1): S1217 down; PMID 24719451
- PHACTR4 (phosphatase and actin regulator 4): S291 down; PMID 24719451
- PRRC2C (proline rich coiled-coil 2C): T2673 down; T2682 down; PMID 24719451
- PTPN12 (protein tyrosine phosphatase non-receptor type 12): S449 down; PMID 24719451
- SH3BP2 (SH3 domain binding protein 2): S427 down; PMID 24719451
- SPTAN1 (spectrin alpha, non-erythrocytic 1): S1029 down; PMID 24719451
- STIM1 (stromal interaction molecule 1): S575 down; PMID 24719451
- TLE3 (TLE family member 3, transcriptional corepressor): T328 down; PMID 24719451
- TMSB10 (thymosin beta 10): T23 down; PMID 24719451
- TPD52L1 (TPD52 like 1): S149 down; PMID 24719451

Proteins with sites that go both ways (3):
- N4BP1 (NEDD4 binding protein 1): S300 up; T242 down; PMID 24719451
- AHNAK (AHNAK nucleoprotein): S3426 up; S3411 up; S5186 up; S135 up; S379 down; PMID 24719451
- MAP4 (microtubule associated protein 4): S825 up; S941 down; PMID 24719451

Signature: ISCHEMIA
